# biological_process

Organism: Xenopus tropicalis
Source: Gene Ontology annotations
Aspect: biological process
Further genes annotated only to more specific terms: 15783
Evidence codes: ND no data

A biological process is the execution of a genetically-encoded biological module or program. It consists of all the steps required to achieve the specific biological objective of the module. A biological process is accomplished by a particular set of molecular functions carried out by specific gene products (or macromolecular complexes), often in a highly regulated manner and in a particular temporal sequence.

Genes annotated directly (3):
- ndrg3 (NDRG family member 3): involved in, ND
- ndrg4 (NDRG family member 4): involved in, ND
- ndrg2 (NDRG family member 2): involved in, ND

Identifier: GO:0008150
Synonyms: biological process; physiological process
Child terms with annotated genes: immune system process (774); cellular process (12522); viral process (9); reproductive process (282); multicellular organismal process (2416); developmental process (2056); growth (61); locomotion (86); homeostatic process (422); pigmentation (36); biological process involved in interspecies interaction between organisms (323); rhythmic process (34); response to stimulus (4824); localization (2552); biological regulation (7966); detoxification (28)
